Organism: Xenopus tropicalis
Source: Gene Ontology annotations
Aspect: biological process
Evidence codes: IBA biological aspect of ancestor

Genes annotated directly (1):
- lep (leptin): involved in, IBA

GO term: negative regulation of appetite by leptin-mediated signaling pathway
The series of molecular signals initiated by leptin binding to its receptor on the surface of a cell, which reduces appetite, the desire or physical craving for food.
Identifier: GO:0038108
Synonyms: inhibition of appetite by leptin signaling; negative regulation of appetite by leptin-mediated signalling pathway; reduction of appetite by leptin-mediated signaling; suppression of appetite by leptin-mediated signaling pathway
Parent terms: is a negative regulation of appetite; is a leptin-mediated signaling pathway
